Organism: Homo sapiens
Source: TargetScanHuman 8.0
Method: default predictions from seed matches in 3' UTRs; a lower score predicts stronger repression

Cumulative weighted context++ score -0.4 or lower (69):
MAPK4, RAB9A, PATJ, LMO4, FCHSD2, PHF19, SMAP2, TTPAL, SH3BP4, NAA50, F3, BTG3, LAT, CDK19, DIRAS2, MAP7D1, TWF1, CCND2, RORA, TMEM170B, SOCS5, ESR1, ZCCHC3, IRF2, ZBTB47,
FBXL3, CREBL2, INSYN2B, CDC42, ZNF367, ETV6, AC137932.1, PDE4D, VMA21, HIF1A, GCLC, DAAM2, ORAI3, RAB5C, PARD6B, BBX, KCNH7, ZFP36L1, TBPL1, XYLT2, HMBOX1, SMAD2, UBTD2, GIGYF1, HMGCS1,
AC140061.12, KCNA1, CEMIP2, PTP4A3, ASXL2, GMPR, NR1H2, CAMK2N1, KLHL20, RBBP8, FAM229B, FAM3C, TRAPPC8, STAM2, ERI1, HEATR5A, NEDD9, RNF146, KPNA6

Score from -0.4 to -0.2 (133):
- ABTB2 (ankyrin repeat and BTB domain containing 2)
- ADD3 (adducin 3)
- AEBP2 (AE binding protein 2)
- ALCAM (activated leukocyte cell adhesion molecule)
- AMIGO1 (adhesion molecule with Ig like domain 1)
- ATP13A1 (ATPase 13A1)
- ATXN1L (ataxin 1 like)
- ATXN2L (ataxin 2 like)
- BEND3 (BEN domain containing 3)
- BHLHE22 (basic helix-loop-helix family member e22)
- BMP2K (BMP2 inducible kinase)
- BRWD3 (bromodomain and WD repeat domain containing 3)
- C1orf21 (chromosome 1 open reading frame 21)
- CACNB3 (calcium voltage-gated channel auxiliary subunit beta 3)
- CADM2 (cell adhesion molecule 2)
- CAMKK2 (calcium/calmodulin dependent protein kinase kinase 2)
- CCN2 (cellular communication network factor 2)
- CDK14 (cyclin dependent kinase 14)
- CDK2 (cyclin dependent kinase 2)
- CHRM2 (cholinergic receptor muscarinic 2)
- CHRM3 (cholinergic receptor muscarinic 3)
- CLIP3 (CAP-Gly domain containing linker protein 3)
- CNTNAP1 (contactin associated protein 1)
- CRIM1 (cysteine rich transmembrane BMP regulator 1)
- CSRNP3 (cysteine and serine rich nuclear protein 3)
- CTDSPL (CTD small phosphatase like)
- DDI2 (DDI proteasomal shuttling factor 2)
- DIP2C (DIP2 acetate--CoA ligase C (putative))
- DUSP16 (dual specificity phosphatase 16)
- EHMT1 (euchromatic histone lysine methyltransferase 1)
- ENC1 (ectodermal-neural cortex 1)
- ERBB2 (erb-b2 receptor tyrosine kinase 2)
- EXPH5 (exophilin 5)
- FBXO28 (F-box protein 28)
- FER (FER tyrosine kinase)
- FNDC3B (fibronectin type III domain containing 3B)
- FOXH1 (forkhead box H1)
- FRS2 (fibroblast growth factor receptor substrate 2)
- FRYL (FRY like transcription coactivator)
- GTF2A1 (general transcription factor IIA subunit 1)
- HCFC2 (host cell factor C2)
- HIF1AN (hypoxia inducible factor 1 subunit alpha inhibitor)
- HMG20B (high mobility group 20B)
- HOMER1 (homer scaffold protein 1)
- HRK (harakiri, BCL2 interacting protein)
- HSF2 (heat shock transcription factor 2)
- HSF5 (heat shock transcription factor 5)
- IGF1 (insulin like growth factor 1)
- IGF2BP2 (insulin like growth factor 2 mRNA binding protein 2)
- INO80D (INO80 complex subunit D)
- JAKMIP3 (Janus kinase and microtubule interacting protein 3)
- KCNA2 (potassium voltage-gated channel subfamily A member 2)
- KCND3 (potassium voltage-gated channel subfamily D member 3)
- KCNJ2 (potassium inwardly rectifying channel subfamily J member 2)
- KDM2A (lysine demethylase 2A)
- KDM5B (lysine demethylase 5B)
- KIT (KIT proto-oncogene, receptor tyrosine kinase)
- KLF7 (KLF transcription factor 7)
- KLHL15 (kelch like family member 15)
- LIF (LIF interleukin 6 family cytokine)
- LIN54 (lin-54 DREAM MuvB core complex component)
- LSM14B (LSM family member 14B)
- MACIR (macrophage immunometabolism regulator)
- MANEAL (mannosidase endo-alpha like)
- MAP3K1 (mitogen-activated protein kinase kinase kinase 1)
- MAPK1IP1L (mitogen-activated protein kinase 1 interacting protein 1 like)
- MBNL1 (muscleblind like splicing regulator 1)
- MBOAT2 (membrane bound glycerophospholipid O-acyltransferase 2)
- MDGA1 (MAM domain containing glycosylphosphatidylinositol anchor 1)
- MESP1 (mesoderm posterior bHLH transcription factor 1)
- MIGA1 (mitoguardin 1)
- MYLK (myosin light chain kinase)
- NACC1 (nucleus accumbens associated 1)
- NCOA1 (nuclear receptor coactivator 1)
- NEDD4 (NEDD4 E3 ubiquitin protein ligase)
- NR3C1 (nuclear receptor subfamily 3 group C member 1)
- NXT2 (nuclear transport factor 2 like export factor 2)
- OLFML2B (olfactomedin like 2B)
- ONECUT3 (one cut homeobox 3)
- OTX1 (orthodenticle homeobox 1)
- PDE1B (phosphodiesterase 1B)
- PDGFC (platelet derived growth factor C)
- PHF2 (PHD finger protein 2)
- PLEKHA6 (pleckstrin homology domain containing A6)
- PLXNC1 (plexin C1)
- PRDM6 (PR/SET domain 6)
- PRKACB (protein kinase cAMP-activated catalytic subunit beta)
- PSD3 (pleckstrin and Sec7 domain containing 3)
- PTGFRN (prostaglandin F2 receptor inhibitor)
- RAB11FIP2 (RAB11 family interacting protein 2)
- RAB22A (RAB22A, member RAS oncogene family)
- RABGAP1 (RAB GTPase activating protein 1)
- RASA2 (RAS p21 protein activator 2)
- RCOR1 (REST corepressor 1)
- RNF145 (ring finger protein 145)
- ROMO1 (reactive oxygen species modulator 1)
- RUNX1 (RUNX family transcription factor 1)
- SIX3 (SIX homeobox 3)
- SLC50A1 (solute carrier family 50 member 1)
- SMARCC2 (SWI/SNF related BAF chromatin remodeling complex subunit C2)
- SORBS2 (sorbin and SH3 domain containing 2)
- SPIN1 (spindlin 1)
- SPOUT1 (SPOUT domain containing methyltransferase 1)
- STK4 (serine/threonine kinase 4)
- SUCO (SUN domain containing ossification factor)
- SYNCRIP (synaptotagmin binding cytoplasmic RNA interacting protein)
- TAL2 (TAL bHLH transcription factor 2)
- TAOK1 (TAO kinase 1)
- TEX2 (testis expressed 2)
- THBD (thrombomodulin)
- THBS1 (thrombospondin 1)
- TLL1 (tolloid like 1)
- TLL2 (tolloid like 2)
- TMEM248 (transmembrane protein 248)
- TNFAIP3 (TNF alpha induced protein 3)
- TNRC6B (trinucleotide repeat containing adaptor 6B)
- TPM3 (tropomyosin 3)
- TRIB2 (tribbles pseudokinase 2)
- TRIM2 (tripartite motif containing 2)
- TRIOBP (TRIO and F-actin binding protein)
- TRPC4 (transient receptor potential cation channel subfamily C member 4)
- UBE2Z (ubiquitin conjugating enzyme E2 Z)
- UNG (uracil DNA glycosylase)
- USP24 (ubiquitin specific peptidase 24)
- VAT1L (vesicle amine transport 1 like)
- WNT8B (Wnt family member 8B)
- XYLT1 (xylosyltransferase 1)
- YPEL5 (yippee like 5)
- ZBTB4 (zinc finger and BTB domain containing 4)
- ZCCHC24 (zinc finger CCHC-type containing 24)
- ZCCHC4 (zinc finger CCHC-type containing 4)
- ZFP62 (ZFP62 zinc finger protein)
- ZNF704 (zinc finger protein 704)

Score weaker than -0.2, or not scored (119):
- ACACB (acetyl-CoA carboxylase beta)
- ADAT2 (adenosine deaminase tRNA specific 2)
- ANK3 (ankyrin 3)
- ANKRD13C (ankyrin repeat domain 13C)
- ANKRD50 (ankyrin repeat domain 50)
- ANKRD52 (ankyrin repeat domain 52)
- ATM (ATM serine/threonine kinase)
- ATP8A1 (ATPase phospholipid transporting 8A1)
- ATXN1 (ataxin 1)
- BRWD1 (bromodomain and WD repeat domain containing 1)
- CBX5 (chromobox 5)
- CCDC171 (coiled-coil domain containing 171)
- CCDC88A (coiled-coil and HOOK domain protein 88A)
- CDH6 (cadherin 6)
- CDS2 (CDP-diacylglycerol synthase 2)
- CEP85L (centrosomal protein 85L)
- CIMIP2B (ciliary microtubule inner protein 2B)
- CLCC1 (chloride channel CLIC like 1)
- CLCN4 (Cl-/H+ antiporter 4)
- CNR1 (cannabinoid receptor 1)
- COLEC10 (collectin subfamily member 10)
- DAB1 (DAB adaptor protein 1)
- DICER1 (dicer 1, ribonuclease III)
- DOCK4 (dedicator of cytokinesis 4)
- DPP10 (dipeptidyl peptidase like 10)
- ENDOD1 (endonuclease domain containing 1)
- EPB41L1 (erythrocyte membrane protein band 4.1 like 1)
- EPHA7 (EPH receptor A7)
- FAF1 (Fas associated factor 1)
- FGF1 (fibroblast growth factor 1)
- FOSL2 (FOS like 2, AP-1 transcription factor subunit)
- FUBP1 (far upstream element binding protein 1)
- FZD3 (frizzled class receptor 3)
- GAB2 (GRB2 associated binding protein 2)
- GDF5-AS1 (GDF5 antisense RNA 1)
- GINS2 (GINS complex subunit 2)
- GLG1 (golgi glycoprotein 1)
- GNAS (GNAS complex locus)
- GPSM2 (G protein signaling modulator 2)
- GRWD1 (glutamate rich WD repeat containing 1)
- HCN4 (hyperpolarization activated cyclic nucleotide gated potassium channel 4)
- ISL2 (ISL LIM homeobox 2)
- JADE2 (jade family PHD finger 2)
- JMY (junction mediating and regulatory protein, p53 cofactor)
- KCMF1 (potassium channel modulatory factor 1)
- KCTD16 (potassium channel tetramerization domain containing 16)
- KIAA0232 (KIAA0232)
- KIF3B (kinesin family member 3B)
- LIN28A (lin-28 RNA binding posttranscriptional regulator A)
- LNPEP (leucyl and cystinyl aminopeptidase)
- LPP (LIM domain containing preferred translocation partner in lipoma)
- MARCHF5 (membrane associated ring-CH-type finger 5)
- MEF2D (myocyte enhancer factor 2D)
- MFRP (membrane frizzled-related protein)
- MRPL27 (mitochondrial ribosomal protein L27)
- MTF1 (metal regulatory transcription factor 1)
- MYO1C (myosin IC)
- NACC2 (NACC family member 2)
- NAV1 (neuron navigator 1)
- NCOA2 (nuclear receptor coactivator 2)
- NEO1 (neogenin 1)
- NFAT5 (nuclear factor of activated T cells 5)
- NOTCH2 (notch receptor 2)
- NREP (neuronal regeneration related protein)
- NRG2 (neuregulin 2)
- NUFIP2 (nuclear FMR1 interacting protein 2)
- ONECUT1 (one cut homeobox 1)
- ORC2 (origin recognition complex subunit 2)
- PAPPA (pappalysin 1)
- PHAX (phosphorylated adaptor for RNA export)
- PHC3 (polyhomeotic homolog 3)
- PNISR (PNN interacting serine and arginine rich protein)
- POU2F1 (POU class 2 homeobox 1)
- PPP6C (protein phosphatase 6 catalytic subunit)
- PSME3IP1 (proteasome activator subunit 3 interacting protein 1)
- PTPMT1 (protein tyrosine phosphatase mitochondrial 1)
- PURB (purine rich element binding protein B)
- QTMAN (queuosine-tRNA mannosyltransferase)
- RASAL2 (RAS protein activator like 2)
- RIMKLA (ribosomal modification protein rimK like family member A)
- RNF19B (ring finger protein 19B)
- ROBO2 (roundabout guidance receptor 2)
- RTN2 (reticulon 2)
- RTRAF (RNA transcription, translation and transport factor)
- SAR1A (secretion associated Ras related GTPase 1A)
- SATB1 (SATB homeobox 1)
- SGPL1 (sphingosine-1-phosphate lyase 1)
- SH3KBP1 (SH3 domain containing kinase binding protein 1)
- SIK3 (SIK family kinase 3)
- SIM2 (SIM bHLH transcription factor 2)
- SLC12A6 (solute carrier family 12 member 6)
- SLC2A13 (solute carrier family 2 member 13)
- SLC35A3 (solute carrier family 35 member A3)
- SLC35E1 (solute carrier family 35 member E1)
- SLC6A6 (solute carrier family 6 member 6)
- SMG1 (SMG1 nonsense mediated mRNA decay associated PI3K related kinase)
- SNRK (SNF related kinase)
- SON (SON DNA and RNA binding protein)
- SOX6 (SRY-box transcription factor 6)
- STRIP2 (striatin interacting protein 2)
- SULT4A1 (sulfotransferase family 4A member 1)
- TENM3 (teneurin transmembrane protein 3)
- TENM4 (teneurin transmembrane protein 4)
- TIMCC (TIM double twin CX3C motif chaperone)
- UBE2G1 (ubiquitin conjugating enzyme E2 G1)
- UBP1 (upstream binding protein 1)
- UHMK1 (U2AF homology motif kinase 1)
- UQCRB (ubiquinol-cytochrome c reductase binding protein)
- VPS13B (vacuolar protein sorting 13 homolog B)
- VSTM4 (V-set and transmembrane domain containing 4)
- WNT9A (Wnt family member 9A)
- YWHAB (tyrosine 3-monooxygenase/tryptophan 5-monooxygenase activation protein beta)
- ZBTB20 (zinc finger and BTB domain containing 20)
- ZBTB44 (zinc finger and BTB domain containing 44)
- ZC3H12C (zinc finger CCCH-type containing 12C)
- ZFP69B (ZFP69 zinc finger protein B)
- ZNF280C (zinc finger protein 280C)
- ZNF394 (zinc finger protein 394)
- ZNF618 (zinc finger protein 618)

microRNA family: miR-18-5p (seed AAGGUGC)
Members: hsa-miR-18a-5p UAAGGUGCAUCUAGUGCAGAUAG; hsa-miR-18b-5p UAAGGUGCAUCUAGUGCAGUUAG; hsa-miR-4735-3p AAAGGUGCUCAAAUUAGACAU
